Organism: Caenorhabditis elegans
Source: WormBase phenotype annotations

Genes whose perturbation gives this phenotype (5):
- hpo-8 (Very-long-chain (3R)-3-hydroxyacyl-CoA dehydratase hpo-8): (allele) WBPaper00065351
- lgc-54 (Ligand-Gated ion Channel): (allele) WBPaper00065351
- nhr-49 (NR LBD domain-containing protein;Nuclear hormone receptor family member nhr-49): (allele) WBPaper00064731
- sbp-1 (Processed sterol regulatory element binding protein sbp-1): (allele) WBPaper00064731
- sphk-1 (Sphingosine kinase 1): (allele) WBPaper00064731

Further genes annotated to more specific terms (1):
- acdh-11 (Acyl-CoA dehydrogenase family member 11)

Phenotype: membrane fluidity variant
Animals exhibit variations in fluidity of cell membranes, compared to control animals.
Identifier: WBPhenotype:0002484
Parent terms: is a cell membrane physiology variant
Child terms with annotated genes: membrane fluidity increased (1)
